Protein SOX2-22334693
Mus musculus, Enrichr library ESCAPE

Study: PMID:22334693
Set type: gene sets from embryonic stem cell studies: binding targets, perturbation responses, interactions and screen hits
Resource: http://www.maayanlab.net/ESCAPE/

Genes (71):
Ahcyl1, Atxn2, Chd4, Dars1, Ddx54, Dlgap5, Dmrt1, Eif4enif1, Eif6, Ep300, Eprs1, Esrrb, Exosc10, Exosc7, Gatad2b, Gnl2, Gnpnat1, Gtf2h3, H1f1, Igf2bp1, Ints8, Ints9, Klf4, Kpnb1, Lig3,
Lyar, Macroh2a1, Mre11a, Mta1, Mta2, Nanog, Ncbp2, Ncbp3, Nol9, Pak1ip1, Parp2, Polb, Rpa2, Pou5f1, Prkdc, Ranbp2, Rangap1, Rangrf, Rbbp7, Rbpj, Rcc1, Rfc4, Rpa1, Rpa3, Sall1,
Sall4, Rfc1, Smarca5, Smarcb1, Smarcd1, Smarcd2, Ssbp1, Ssrp1, TBX3 ISOFORM1, Tdp1, Tex10, Top2a, Upf3b, Usp9x, Wdr18, Xpo1, Xpo4, Xrcc1, Xrcc5, Zc3h8, Zfp655
